leiomyosarcoma
Homo sapiens, Harmonizome dataset DISEASES Text-mining Gene-Disease Association Evidence Scores

A sarcoma containing large spindle cells of smooth muscle. Although it rarely occurs in soft tissue, it is common in the viscera. It is the most common soft tissue sarcoma of the gastrointestinal tract and uterus. The median age of patients is 60 years. (From Dorland, 27th ed; Holland et al., Cancer Medicine, 3d ed, p1865). A malignant smooth muscle cancer that can arise almost anywhere in the body, but is most common in the uterus, abdomen, or pelvis.|An uncommon, aggressive malignant smooth muscle neoplasm, usually occurring in post-menopausal women. It is characterized by a proliferation of neoplastic spindle cells. Morphologic variants include epithelioid, granular cell, inflammatory and myxoid leimyosarcomas. (Experimental Factor Ontology, EFO_0000564)

Set type: disease
Association: gene-disease associations from automated text-mining of biomedical literature
Measurement: association by text-mining

Genes (265):
CALD1, KIT, CD34, TP63, TP53, MED12, FH, MYOG, MDM2, PRUNE2, MB, FOXO4, MLANA, PDGFRA, PGR, HHAT, KCNIP4, ANO1, ESR1, ZNF250, ENO2, CAPN6, CD68, CDKN2A, F8,
PRSS38, MYOD1, CLEC2A, SMTN, MTOR, SLC27A3, SLMAP, PTEN, DES, CDK4, KPNA6, EWSR1, PDGFRB, JAZF1, SS18, WT1, RPRD1B, MYOCD, RB1, ALK, CD163, PCNA, SUZ12, MIB1, GFAP,
PBXIP1, B3GAT1, SMUG1, IL17B, FGF11, ACTG2, CFL2, SLITRK4, OSTN, HBA2, FOXN4, FLI1, HBA1, INSRR, FOXN2, HMGA2, CSF1, HRAS, HMOX2, NF1, ITGA7, XRN2, SLC7A10, NUTM2B, CAPN15,
FOLR3, DOK5, SMARCAD1, PIDD1, ITM2A, PCP4, LACTB, PLAAT1, PTER, SCYL1, AKT1, APPL1, IGF2, SNAI3, NUTM2A, SSX3, TAGLN, TPD52, FOXR1, BNIPL, KIF5C, RORB, CALB2, CTAG1A, SOX18,
CTAG1B, KCTD12, ABCB1, NAV2, ATF1, SSX5, DNM2, TLE1, MFAP4, CD99, HNRNPD, GNRH1, KRT5, SULT2B1, OBSCN, ALPP, BNIP2, ELK3, FUS, TAP1, FSCN3, BCL2, PTPRC, FLT1, LYZ,
PLAG1, YWHAE, MKI67, ATCAY, IGF1R, FGF13, NAT10, FSCN2, CAVIN2, NPW, MITF, ALPG, SYP, ALPL, CRYM, JPH2, TICAM2, EGFR, ERBB2, YARS1, ANKRD2, FOXN3, SALL2, CLTB, CEMIP,
C1QBP, NUP88, MAGED2, CTDSP2, SAV1, CCDC6, FGF14, TRIM63, TPM1, PDPN, CREB3L1, ECEL1, PAAF1, IGF1, SSX1, PIK3R3, SLC2A1, ABCC1, RCC1, FN1, ZNF135, PAX8, ACTN1, CLDN2, MYH11,
FSCN1, FGF2, TSC2, MIR222, NLGN4X, ARID1A, CASQ2, OGN, DAP, ARHGEF1, PHF1, AR, MSH2, STK3, TK1, ART1, HMGA1, NLGN1, RAB23, CD44, TSPAN10, GAN, MIRLET7E, EFNB3, ZHX2,
ZNF629, ZNF501, ZNF763, ZNF569, BIN3, TSPAN7, CCKBR, PIK3CA, MIR221, AMT, ZNF44, SRF, TAT, PLD1, MIRLET7D, IVL, MYF6, BAX, MELTF, CDK8, CCNC, BCL6B, TAB1, INHA, VAV2,
STK26, NGF, ADGRE5, LATS1, AURKA, CA2, EPHA5, TNFRSF10B, VEGFA, AMHR2, NUP153, KRT8, SPINT1, MYLK, CCK, NCAM1, FGF4, AURKB, DCK, PRKCD, TERT, CTSB, ERCC5, NGFR, TMBIM4,
BSN, LYVE1, AXL, PTCH2, PRKG1, FGF19, SMARCB1, FNDC3A, MIR133B, BMP2, NMB, HDAC8, CDA, ESR2, PTHLH
